dendrite terminus
Gallus gallus, Gene Ontology annotations

A structure at the distal end of a dendrite adapted to carry out a specific function, e.g. dendriole.

Identifier: GO:0044292
Synonyms: dendrite terminal; terminal specialization of a dendrite
Parent terms: is a cellular anatomical structure; part of dendrite
Child terms with annotated genes: dendriole (1); dendritic growth cone (2)
Aspect: cellular component
Evidence codes: IBA biological aspect of ancestor; IEA electronic annotation

Genes annotated directly (4):
- RGS7 (regulator of G protein signaling 7): located in, IEA
- SLC32A1 (solute carrier family 32 member 1): is active in, IBA
- IFT20 (intraflagellar transport 20): located in, IEA
- IFT57 (intraflagellar transport 57): located in, IEA

Further genes annotated to more specific terms (3):
- CALB2 (calbindin 2)
- COBL (cordon-bleu WH2 repeat protein)
- HSP90AB1 (heat shock protein 90 alpha family class B member 1)
